# decreased size of the foregut

Organism: Xenopus laevis
Source: Xenbase phenotype annotations

An abnormal reduction in the size of the foregut.

Genes whose perturbation gives this phenotype (6):
- sdc4.L (syndecan 4 L homeolog): morpholino injection PMID:27235146
- sdc4.S (syndecan 4 S homeolog): morpholino injection PMID:27235146
- bmp2.S (bone morphogenetic protein 2 S homeolog): morpholino injection PMID:22863744
- ctnnb1.S (catenin beta 1 S homeolog): mRNA injection PMID:17507400
- ctnnb1.L (catenin beta 1 L homeolog): mRNA injection PMID:17507400
- bmp2.L (bone morphogenetic protein 2 L homeolog): morpholino injection PMID:22863744

Identifier: XPO:0103339
Synonyms: abnormally small foregut
